nicotinamide nucleotide metabolic process
Xenopus laevis, Gene Ontology annotations

The chemical reactions and pathways involving nicotinamide nucleotides, any nucleotide that contains combined nicotinamide.

Identifier: GO:0046496
Synonyms: nicotinamide nucleotide metabolism
Parent terms: is a nucleotide metabolic process; is a pyridine-containing compound metabolic process
Child terms with annotated genes: glycolytic process (38); NADP+ metabolic process (15); nicotinamide nucleotide biosynthetic process (12); NAD+ metabolic process (15)
Aspect: biological process
Evidence codes: IEA electronic annotation

Genes annotated directly: acts upstream of or within, IEA (4):
- gck.L (glucokinase (hexokinase 4) L homeolog)
- naxd.L (NAD(P)HX dehydratase L homeolog)
- naxd.S (NAD(P)HX dehydratase S homeolog)
- rbks.L (ribokinase L homeolog)

Further genes annotated to more specific terms (65):
afmid.L, aldh1l1.L, aldoa.L, aldoa.S, aldob.L, aldob.S, aldoc.L, aspdh.S, bpgm.L, bpgm.S, eno1.L, eno1.S, eno3.L, eno4.L, foxk2.L, g6pd.L, gapdh.L, gapdh.S, gpi.L, gpi.S, h6pd.L, h6pd.S, haao.L, hk1.L, hk3.L,
hk3.S, hkdc1.L, hkdc1.S, kynu.L, nadk.L, nadk2.S, nadsyn1.L, nampt.L, nampt.S, naprt.S, nmnat1.L, noct.L, pfkm.L, pfkm.S, pfkp.L, pfkp.S, pgam1.L, pgam1.S, pgam2.L, pgam2.S, pgd.L, pgk1.L, pgk1.S, pgls.L, pgls.S,
pklr.L, pklr.S, pkm.L, pkm.S, qprt.L, rpe.S, rpia.L, shpk.L, shpk.S, slc25a12.L, slc25a13.L, slc25a13.S, taldo1.L, tpi1.L, tpi1.S
